Relations of Homo sapiens VWA3B in MSigDB transcription factor motif sets, through Pathway Commons

VWA3B has its expression controlled by EGR1; EGR2; EGR3; GFI1; LEF1; MIF; SP1.